# GO0031624 ubiquitin conjugating enzyme binding

Organism: Homo sapiens
Source: miEAA, miRWalk GO mature

microRNAs (15):
hsa-miR-22-3p, hsa-miR-24-3p, hsa-miR-519d-3p, hsa-miR-16-5p, hsa-miR-25-3p, hsa-miR-1229-3p, hsa-miR-10b-5p, hsa-miR-124-3p, hsa-miR-19b-3p, hsa-miR-21-5p, hsa-miR-335-5p, hsa-miR-141-3p, hsa-miR-26b-5p, hsa-let-7b-5p, hsa-miR-23b-3p
